Organism: Homo sapiens
Source: Enrichr library PFOCR Pathways 2023
Set type: genes read from a pathway figure of a published paper
Resource: https://pfocr.wikipathways.org/

Genes (19):
ATF4, ATF6, CDC25A, CDK2, EIF2A, HIF1A, MDM2, MITF, MMP2, MMP9, MTOR, NRF1, PCNA, PPL, RET, SESN2, SMAD2, STAT3, TRIB3

Set: PMC7699465 F1
Study: PMC7699465
